bile acid transmembrane transporter activity
Macaca mulatta, Gene Ontology annotations

Enables the transfer of bile acid from one side of a membrane to the other. Bile acids are any of a group of steroid carboxylic acids occurring in bile, where they are present as the sodium salts of their amides with glycine or taurine.

Identifier: GO:0015125
Parent terms: is a carboxylic acid transmembrane transporter activity; is a lipid transmembrane transporter activity
Child terms with annotated genes: bile acid:sodium symporter activity (5); canalicular bile acid transmembrane transporter activity (1); ABC-type bile acid transporter activity (3)
Aspect: molecular function
Evidence codes: IBA biological aspect of ancestor; IEA electronic annotation

Genes annotated directly (7):
- ABCB11 (ATP binding cassette subfamily B member 11): enables, IEA
- SLC10A1 (solute carrier family 10 member 1): enables, IEA
- SLC51A (solute carrier family 51 member A): contributes to, IEA
- SLC51B (SLC51 subunit beta): contributes to, IEA
- SLCO1A2 (solute carrier organic anion transporter family member 1A2): enables, IBA
- SLCO1B3 (solute carrier organic anion transporter family member 1B3): enables, IBA
- SLCO1C1 (solute carrier organic anion transporter family member 1C1): enables, IBA

Further genes annotated to more specific terms (6):
- SLC10A4 (solute carrier family 10 member 4)
- SLC10A2 (solute carrier family 10 member 2)
- ABCC4 (ATP binding cassette subfamily C member 4)
- SLC10A6 (solute carrier family 10 member 6)
- SLC10A5 (solute carrier family 10 member 5)
- ABCC11 (ATP binding cassette subfamily C member 11)
